GO term: RNA methyltransferase activity
Species: Nakaseomyces glabratus CBS 138
Database: Gene Ontology annotations
Description: Catalysis of the transfer of a methyl group from a donor to a nucleoside residue in an RNA molecule.
Identifier: GO:0008173
Parent terms: is a methyltransferase activity; is a catalytic activity, acting on RNA
Child terms with annotated genes: tRNA methyltransferase activity (4); rRNA methyltransferase activity (4); RNA cap trimethylguanosine synthase activity (1)
Aspect: molecular function
Evidence codes: IEA electronic annotation

Genes annotated directly: enables, IEA (6):
- CAGL0K01991g
- CAGL0I10989g
- CAGL0J10032g
- CAGL0H10406g
- CAGL0K08360g
- CAGL0M06941g

Further genes annotated to more specific terms (8):
CAGL0B00220g CAGL0B01881g CAGL0E00363g CAGL0H10252g CAGL0I07667g CAGL0K10010g CAGL0L07678g CAGL0M02145g
